Organism: Rattus norvegicus
Source: Gene Ontology annotations
Aspect: cellular component
Evidence codes: IDA direct assay; IEA electronic annotation; ISO sequence orthology; ISS sequence or structural similarity

Genes annotated directly (11):
- Msn (moesin): located in, IDA PMID:17061246; IEA
- Slc32a1 (solute carrier family 32 member 1): located in, IEA; ISO
- Lrit3 (leucine-rich repeat, Ig-like and transmembrane domains 3): is active in, IEA; ISO
- Ezr (ezrin): located in, IDA PMID:17061246; IEA
- Pkp2 (plakophilin 2): located in, IEA
- Rdx (radixin): located in, IDA PMID:17061246; IEA
- Pex5l (peroxisomal biogenesis factor 5-like): located in, IDA PMID:11278749
- Rab8b (RAB8B, member RAS oncogene family): located in, IDA PMID:11278749
- Des (desmin): located in, ISS; IEA; ISO
- Grm6 (glutamate metabotropic receptor 6): is active in, IEA; ISO
- Tf (transferrin): located in, IDA PMID:17373738

Genes annotated directly: is active in, ISO (5):
- Gnb5 (G protein subunit beta 5)
- Gpr179 (G protein-coupled receptor 179)
- Rgs11 (regulator of G-protein signaling 11)
- Rgs7 (regulator of G-protein signaling 7)
- Trpm1 (transient receptor potential cation channel, subfamily M, member 1)

Further genes annotated to more specific terms (1):
- Pi4k2a (phosphatidylinositol 4-kinase type 2 alpha)

GO term: cell tip
The region at the end of the longest axis of a cylindrical or elongated cell.
Identifier: GO:0051286
Synonyms: cell end
Parent terms: is a cell pole
Child terms with annotated genes: growing cell tip (3)
